Organism: Homo sapiens
Source: Enrichr library Rummagene signatures
Set type: gene sets mined from supplementary tables of open-access papers
Resource: https://rummagene.com/

Labelled down (91):
ACSS1, ADGRB1, AGAP1, AIF1L, ANGPTL2, ARC, ASCL1, ASS1, BMP8A, BMP8B, BRSK2, CD9, CDK5R1, CELF2, CNTN1, COBL, COL20A1, CTXND1, CYRIA, DIPK1C, DLL3, DPF1, DRAXIN, DSCAM, EEF1A2,
EFNA1, EFNA2, EYA2, FAM222A, FGFR3, GAS7, GRID1, GRIK3, GRIK4, HES5, IGDCC3, IGFBPL1, INSM1, IRX2, IRX5, KANK1, KCNH2, KCNJ10, KCNJ4, KCNQ2, KIZ, LAPTM5, LGR5, LINGO1, LMTK3,
MAN1C1, MAPK4, MEGF11, MTSS1, MYT1, NFIB, NKAIN1, NKX2-2, NOL4, NRARP, NRXN2, NTN1, NTRK2, OLIG2, PCDH1, PCSK6, PDE9A, PIK3C2B, PIM3, PLCH2, PLEKHA6, PROX1, PTP4A3, RAB11FIP4, RAP1GAP,
RIMS3, SALL1, SALL3, SEMA4C, SEMA4D, SEMA5B, SOX1, SOX8, SSBP3, STK32B, TEDC1, TIAM1, TMEM132E, TRIM67, TTYH1, WSCD1

Gene set: PMC7347881-42003 2020 1076 MOESM4 ESM.xlsx-XVII Down genes-Line XIII SE Line 17 K27me3 WT Only Peaks Down Genes
Study: PMC7347881
